Gene list: GTP metabolic process (GO:0046039)
Species: Danio rerio
Database: FishEnrichr library GO Biological Process 2018
Set type: genes annotated to a Gene Ontology biological process

Genes (10):
mbip impdh2 impdh1a impdh1b mocs2 nme2b gphna opa1 gphnb ran
